Disease: mitochondrial DNA depletion syndrome 13
Species: Rattus norvegicus
Database: Alliance of Genome Resources disease annotations
Description: A mitochondrial DNA depletion syndrome that is characterized by early infantile onset of encephalopathy, hypotonia, lactic acidosis, and severe global developmental delay, and has material basis in autosomal recessive inheritance of homozygous mutation in the F-box and leucine-rich repeat protein 4 gene on chromosome 6q16.
Identifier: DOID:0080131
Synonyms: FBXL4 deficiency; FBXL4-related condition; FBXL4-related encephalomyopathic mitochondrial DNA depletion syndrome; mitochondrial DNA depletion syndrome 13 (encephalomyopathic type); MTDPS13
Parent terms: is a autosomal recessive disease; is a mitochondrial DNA depletion syndrome; is a mitochondrial encephalomyopathy
Evidence codes: IEA electronic annotation

Associated genes (1):
- Fbxl4 (F-box and leucine-rich repeat protein 4): implicated via orthology, IEA based on FBXL4 (Hsa), fbxl4 (Dre)
